ZNF415 (zinc finger protein 415)
Homo sapiens, ChEA3 tissue library, heart

Content: genes co-expressed with the factor in samples of this tissue

Co-expressed genes (300):
MRPL35, RAB28, SYNJ2BP, CCDC91, MRPS9, EHHADH, OSGEPL1, GDE1, STN1, IMPA1, AGK, AKTIP, IGSF5, CHN2, MIPEP, THUMPD3, RALGPS1, PEX1, GK, DNAJC27, DIS3L, DCUN1D2, MCCC1, ARK2N, ZNF211,
PRKRA, MRPS31, ATOSA, COQ10A, NT5DC1, CALM1, HDHD2, COQ9, TRIM52, JAZF1, BZW2, ZNF41, MAPDA, BRMS1L, SNAPC5, MTRF1L, COX7B, SMIM10, FHOD3, ECI2, FBXO25, DMAC2L, NDRG2, AP5M1, RAI2,
PIP5K1B, PPP3CC, NMNAT1, TTC39A, ANO5, COX20, CRADD, MMAA, MKKS, DCTN6, ZNF615, PGAP4, CTD-2554C21.2, NARS2, TMEM144, DPY19L2P4, SMIM10L1, CBR4, LONP2, ZNF529, MOSMO, ZNF256, SSPN, PRKG1, NXPE3,
MAN2A2, VSTM4, PGR, CLCN6, VPS52, AMZ2, IK, PTGR2, ADCY10P1, DET1, ZNF32, ZNF404, RAP1GAP2, TDRD6, PHKA2, NDUFS1, ZNF304, RBM48, ZRANB1, WARS2, FRMD5, GABARAPL1, CARINH, ANO1, SMIM8,
MCPH1, QTMAN, ARIH2, SRGAP3, FSD2, OXCT1, PGM5, CCT6A3P, CIBAR1, GPR137B, TRIM69, KCNJ8, GPHN, INTS12, MOCS2, ABCB4, CAPS2, ZNF181, METTL17, COBL, CUL5, CPT2, ANXA7, CHCHD3, FBXW11,
ASB15, IRF6, TYW3, AC097374.2, LRRC39, PRSS44P, ERAP1, NDUFV2P1, MYOZ2, PSMD7, NDUFAF6, CERS6, ARHGEF9, PCCA, SLAIN2, HSPA12A, CCDC146, CCDC32, FAM220A, NUDT9, PTPN3, LRRC49, MARK1, ZNF204P, DLAT,
ZNF438, PANK1, SENP8, ZNF271P, USP46, UBE2Q2, FOXN3, ATAD1, MXI1, RMDN1, TMLHE, IDS, CS, RP11-504P24.3, HSD17B11, RAD17, NIPSNAP2, FILIP1, RAB11FIP2, NUDT7, OCIAD1, OSBPL1A, ZNF629, OPA1, METTL21EP,
NUBPL, FASTKD2, FAM219B, WASHC2A, NUDT16, CASP1, CYP4F12, AP4B1, STARD13, MMUT, SHQ1, RP11-568K15.1, ACAA1, DLD, LMLN, ACADSB, MYOM3, RAB18, ICA1, CEBPZOS, ERVMER34-1, EOLA1, MTERF1, USP10, UQCRC2,
TMEM67, ZRANB2, GRIP2, ITGA9, BCLAF3, ATPAF1, ACSM3, RIC8B, ZBED1, RAD50, SYNM, NDUFB5, FAM120AOS, CD38, ZNF546, KRIT1, TIMM21, PTPN21, GLUD1, NDUFA5, DHX29, RP11-949J7.8, RP5-1021I20.4, LYPLAL1, UMAD1,
CHTOP, VIPR2, PDE4DIP, AKAP19, TBCE, CHL1, DUSP28, AUH, VXN, CDC42EP3, PPP1R3B, LSM1, TSPAN12, RGS5, PNRC2, MARCHF8, AC013461.1, HNRNPCP7, MED4, HIGD1A, CREB1, MPEG1, VWA7, POT1, TMEM63A,
FBXO3, NNT, ZNF536, VDAC1, ADHFE1, IFT70A, ZNF174, AMY2B, ROCK1, KCNN3, YAF2, ZNF33A, TCAIM, DNM1P46, COA6, FBXO27, ISCA1, ABO, HEMK2, AFG1L, TTC4, GPN3, LYRM2, IDH3A, ABHD10,
DNAAF10, FAM204A, AGAP4, CCDC85A, CASQ2, NDUFAF4, PGAP2, NDUFA12, CACNA2D3, HYCC2, SLC2A4, RRN3, LMO7, EXOG, FGF14, KLRG1, EIF4E3, CTXND1, RRAGD, EPM2A, AFG3L1P, MTLN, JAG2, AGAP9, RD3L
